# regulation of signal transduction by p53 class mediator

Organism: Canis lupus familiaris
Source: Gene Ontology annotations
Aspect: biological process
Evidence codes: IEA electronic annotation

Any process that modulates the frequency, rate or extent of signal transduction by p53 class mediator.

Genes annotated directly: involved in, IEA (5):
BOP1, NOP2, NOP53, RPF2, RRS1

Further genes annotated to more specific terms (38):
- SPRED2 (sprouty related EVH1 domain containing 2)
- CHD5 (chromodomain helicase DNA binding protein 5)
- MORN3 (MORN repeat containing 3)
- COPS3 (COP9 signalosome subunit 3)
- HAPSTR1 (HUWE1 associated protein modifying stress responses)
- PLA2R1 (phospholipase A2 receptor 1)
- RPL23 (ribosomal protein L23)
- PSMD10 (proteasome 26S subunit, non-ATPase 10)
- ATR (ATR serine/threonine kinase)
- ARMC10 (armadillo repeat containing 10)
- ZNHIT1 (zinc finger HIT-type containing 1)
- PMAIP1 (phorbol-12-myristate-13-acetate-induced protein 1)
- TWIST1 (twist family bHLH transcription factor 1)
- MLXIPL (MLX interacting protein like)
- SOX4 (SRY-box transcription factor 4)
- PRKN (parkin RBR E3 ubiquitin protein ligase)
- MIF (macrophage migration inhibitory factor)
- KDM1A (lysine demethylase 1A)
- TP53BP1 (tumor protein p53 binding protein 1)
- TAF3 (TATA-box binding protein associated factor 3)
- PPEF1 (protein phosphatase with EF-hand domain 1)
- EEF1E1 (eukaryotic translation elongation factor 1 epsilon 1)
- SPRED1 (sprouty related EVH1 domain containing 1)
- CD74 (CD74 molecule)
- DDX5 (DEAD-box helicase 5)
- RAD54B (RAD54 homolog B)
- SNAI1 (snail family transcriptional repressor 1)
- ANKRD1 (ankyrin repeat domain 1)
- MARCHF7 (membrane associated ring-CH-type finger 7)
- ATM (ATM serine/threonine kinase)
- SMYD2 (SET and MYND domain containing 2)
- MSX1 (msh homeobox 1)
- MDM4 (MDM4 regulator of p53)
- SNAI2 (snail family transcriptional repressor 2)
- CDK5RAP3 (CDK5 regulatory subunit associated protein 3)
- ATAD5 (ATPase family AAA domain containing 5)
- DVL2 (dishevelled segment polarity protein 2)
- MDM2 (MDM2 proto-oncogene)

Identifier: GO:1901796
Parent terms: is a regulation of intracellular signal transduction
Regulates: regulates signal transduction by p53 class mediator
Child terms with annotated genes: regulation of DNA damage response, signal transduction by p53 class mediator (21); negative regulation of signal transduction by p53 class mediator (19); positive regulation of signal transduction by p53 class mediator (16); regulation of intrinsic apoptotic signaling pathway by p53 class mediator (12)
